Organism: Drosophila melanogaster
Source: Gene Ontology annotations
Aspect: biological process
Evidence codes: IEA electronic annotation; IGI genetic interaction; IMP mutant phenotype; ISS sequence or structural similarity

Genes annotated directly (10):
- Vps15 (Vacuolar protein sorting 15): involved in, IGI with Lkb1 PMID:29084199
- tsr (twinstar): involved in, IMP PMID:27041568
- wb (wing blister): involved in, IMP PMID:10189378
- Moe (Moesin): involved in, IMP PMID:22133918; IEA
- CG10939 (uncharacterized protein): involved in, IGI with Moe PMID:20215404
- Mer (Merlin): involved in, IMP PMID:22133918; IEA
- Pi3K59F (Phosphatidylinositol 3-kinase 59F): involved in, IGI with bsk PMID:29084199; IGI with Lkb1 PMID:29084199
- dlg1 (discs large 1): involved in, ISS
- Vps25 (Vacuolar protein sorting 25): involved in, IMP PMID:16256743; IMP PMID:16256745
- Csk (C-terminal Src kinase): involved in, IMP PMID:16399076

Further genes annotated to more specific terms (21):
- IKKepsilon (I-kappaB kinase epsilon)
- Mkp3 (Mitogen-activated protein kinase phosphatase 3)
- shg (shotgun)
- rho (rhomboid)
- Atg17 (Autophagy-related 17)
- Col4a1 (Collagen type IV alpha 1)
- Lac (Lachesin)
- Egfr (Epidermal growth factor receptor)
- if (inflated)
- M6 (M6)
- cv-c (crossveinless c)
- Atg1 (Autophagy-related 1)
- upd2 (unpaired 2)
- rhea (rhea)
- Atg13 (Autophagy-related 13)
- mew (multiple edematous wings)
- Atg9 (Autophagy-related 9)
- upd1 (unpaired 1)
- mys (myospheroid)
- upd3 (unpaired 3)
- peb (pebbled)

GO term: epithelial structure maintenance
A tissue homeostatic process required for the maintenance of epithelial structure.
Identifier: GO:0010669
Parent terms: is a tissue homeostasis
Child terms with annotated genes: maintenance of gastrointestinal epithelium (8); maintenance of epithelial integrity, open tracheal system (13)
